Organism: Homo sapiens
Source: GenCC gene-disease validity submissions

Genes (1):
- TAOK1 (TAO kinase 1): strong (autosomal dominant, Labcorp Genetics (formerly Invitae)) PMID:27247625 PMID:31230721; strong (autosomal dominant, PanelApp Australia) PMID:31230721; definitive (autosomal dominant, G2P) PMID:31230721 PMID:33565190

Disease: developmental delay with or without intellectual impairment or behavioral abnormalities
Identifier: MONDO:0859199
